Gene set: PMC10139981-mmc5.xlsx-KEGG BRD8 up-Table S4 KEGG Pathways Associated With Up-Regulated Genes By BRD8 siRNAs Related To Figure 3D
Species: Homo sapiens
Database: Enrichr library Rummagene signatures
Study: PMC10139981
Set type: gene sets mined from supplementary tables of open-access papers
Resource: https://rummagene.com/

Labelled up (465):
ABCD1 ABHD4 ABLIM1 ACBD5 ACOX1 ACTN4 AGPAT3 AHCYL2 AIFM1 AKT1S1 AMPD2 ANGEL1 ANKEF1 ANKRD42 ANKRD50 AP1B1 AP2A1 AP2M1 AREL1 ARFGAP2 ARHGAP23 ARHGAP5 ARHGEF37 ARID3A ARL6IP5
ARNT ASB13 ATF7 ATG2A ATP10D ATXN7L3 AXIN2 B4GALNT3 BAMBI BAP1 BAZ2A BBOF1 BBS4 BBS9 BCORL1 BCR BICD2 BLCAP BLTP2 BMP4 BTBD2 BTBD9 BTG2 BTRC CABIN1
CACFD1 CALM3 CAMKK2 CAPN1 CAPNS1 CARM1 CASTOR2 CASTOR3P CAVIN1 CBX6 CBX7 CCDC107 CCDC47 CCDC71L CCDC88C CCDC92 CCNK CDC42BPB CDC42BPG CDK8 CEP170B CEP250 CERCAM CERS4 CETN2
CFAP298 CFL1 CGN CHPF CLIC3 CLOCK CNN2 CNPPD1 COBL COMMD9 COPS7A CORO1C CRIM1 CRIP2 CSNK1G2 CTXN1 CYB5R3 CYTH3 DAB2IP DCTN1 DDX24 DECR1 DENND4A DENND4C DES
DGCR2 DHCR24 DHX29 DHX37 DHX57 DLGAP4 DMTN DNAAF3 DNAAF9 DOCK4 DOT1L DPCD DPH1 DPP3 DSTYK DYNLL2 DYRK1B EDC3 EHD1 EHF EHHADH EI24 EIF4G1 EPDR1 EPN2
ERC1 ETV3 EVPL EXD2 EYA3 F8A1 F8A2 F8A3 FAM120B FAM171A1 FAM53B FARP2 FASN FBH1 FBXO10 FBXW9 FLNA FN1 FOXK1 FSCN1 FTSJ3 GALNT6 GALNT7 GAS2L1 GCN1
GLG1 GPC1 GPI GRAMD4 GRIN2D GSK3B GTF2F1 GTF3C1 GTF3C4 H2AC4 H2AC8 H2BC13 H2BC5 HABP4 HDGF HECTD3 HELZ2 HERC1 HEXIM1 HIBCH HSP90AB1 HSP90AB3P HSPA1A HSPA1B HSPG2
HYAL3 IER5 IFFO2 IFIH1 IFITM2 IFITM3 IFT122 IFT172 IL17RD INAVA IQCE IQCK JCAD JUP KATNIP KCTD2 KDM5A KDM5B KIF26B KLHL20 KREMEN1 KRT18 KRT19 KRT8 L1CAM
LACTB LAMC1 LARS2 LIMK1 LLGL1 LMLN LMTK3 LOXL1 LPCAT1 LPCAT3 LPIN1 LRCH4 LRRC47 LRSAM1 LUZP1 LYPLA2 MAGED1 MAN1A1 MAP4 MAP4K4 MAPK3 MAPRE1 MARCKS MAST3 MAZ
MBOAT7 MCAT MEAK7 MEGF8 MGRN1 MICAL3 MIDN MINDY4 MINK1 MIPEP MKNK2 MLEC MLLT1 MLLT6 MMP15 MORF4L1 MPI MR1 MRAS MSLN MSN MSX2 MTHFR MYH9 MYL9
MYO10 MYO18A NACC1 NACC2 NBEAL1 NBEAL2 NCDN NECTIN1 NEK6 NHSL3 NIPSNAP1 NLN NLRX1 NOLC1 NPTXR NR2F2 NRBP1 NSD1 NUCLEOLIN NUDCD3 NYNRIN OGDH ORAI2 ORAI3 OSBPL5
PABPC1 PABPC3 PAK1 PANK1 PCLO PCTP PDCD11 PDE4A PEX19 PEX6 PFKFB3 PGM2L1 PHACTR2 PHF8 PHRF1 PIGS PIK3R2 PIP4K2B PIP5K1C PITPNM1 PLAGL2 PLCD3 PLCG1 PLEC PLEKHA8
PLEKHA8P1 PLK2 PLS3 PLXNA1 PLXNB1 PML PNKD PODXL2 POFUT1 POFUT3 POLDIP3 POLR1A POLR2A POLR3GL POM121 POM121B POM121C PPME1 PPP1R9B PREX1 PRKACA PRMT2 PRR14L PRRC2B PRXL2B
PSKH1 PSMF1 PTPN14 PTPN21 PTPRJ PTPRK QTRT1 QTRT2 RAB11FIP5 RAB1B RAB1C RAB36 RAB3D RANBP10 RAP2B RBM20 RCC1L RERE RHBDF2 RHOB RNF40 RTKN RTL6 RXRA S1PR2
SACK1H SAMD4A SCAF1 SCFD2 SEC31A SEMA4F SERBP1 SFXN3 SGPL1 SH3BP5L SH3GL1 SIDT2 SLC12A2 SLC17A5 SLC25A23 SLC2A1 SLC35A4 SLC36A1 SMAP2 SMARCD1 SNPH SNX12 SNX29 SNX29P2 SNX8
SOX4 SOX9 SPINT1 SPTBN2 SREBF2 ST6GALNAC6 STARD7 STK10 STK36 SUCLG2 SUPT5H SUSD6 TARS3 TBC1D13 TBC1D17 TBC1D2B TBC1D4 TBC1D9B TENT5C TET3 TEX2 TGIF2 TGM2 TJP3 TMC8
TMEM102 TMEM25 TMEM250 TMEM94 TNIK TNK2 TOMM34 TP53INP2 TPPP TPRG1L TRAFD1 TRAK1 TRIB1 TRIB2 TRIM28 TRIM8 TSLIG3A TSLIG3B TTC3 TTYH3 TUBA1A TUBB2A TUBB3 TUBB4A TUSC2
UBA1 UBAP2 UBE4A UBN1 UBN2 UBQLN4 UBTD2 UNC13A UNC13B URB1 URGCP USP22 UTP14A UTP14C UTP20 VAT1 VGLL4 VIPAS39 VPS16 VPS33A WASF2 WASHC2A WASHC2C WDR37 WDR6
WDR81 WDR82 ZBED4 ZBTB47 ZC3H7B ZCCHC3 ZDHHC7 ZDHHC9 ZER1 ZFYVE26 ZNF385A ZNF608 ZNF618 ZNFX1 ZNRF3
